TTBK2 (Homo sapiens): relations recorded in MSigDB transcription factor motif sets

TTBK2 has its expression controlled by AHR; ESR1 [PMID 20884965]; FOXO4; GATA1; GATA2; GATA3; GTF2A1; GTF2A2; LMO2; POU2F1; RORA; TFAP2A; VDR.